# rno-miR-339-5p

Organism: Rattus norvegicus
Source: miRDB v6.0
Method: targets predicted by MirTarget, scored from 50 to 100; a score above 80 is most likely real

Predicted targets, score 80 to 90 (30):
- Zfp14 (ZFP14 zinc finger protein)
- Aifm1 (apoptosis inducing factor, mitochondria associated 1)
- Vegfb (vascular endothelial growth factor B)
- Sema3c (semaphorin 3C)
- Rassf1 (Ras association domain family member 1)
- Klhdc1 (kelch domain containing 1)
- Crisp2 (cysteine-rich secretory protein 2)
- Fxyd4 (FXYD domain-containing ion transport regulator 4)
- Plat (plasminogen activator, tissue type)
- C8h3orf18 (similar to human chromosome 3 open reading frame 18)
- Ube3a (ubiquitin protein ligase E3A)
- Tmem169 (transmembrane protein 169)
- Nrxn1 (neurexin 1)
- Prss8 (serine protease 8)
- Ripk1 (receptor interacting serine/threonine kinase 1)
- Pdzd4 (PDZ domain containing 4)
- Cdhr1 (cadherin-related family member 1)
- Sos1 (SOS Ras/Rac guanine nucleotide exchange factor 1)
- Pkig (cAMP-dependent protein kinase inhibitor gamma)
- Aoc1 (amine oxidase, copper containing 1)
- Tmem198b (transmembrane protein 198b)
- Lap3 (leucine aminopeptidase 3)
- Scarb2 (scavenger receptor class B, member 2)
- Grik4 (glutamate ionotropic receptor kainate type subunit 4)
- Arhgap1 (Rho GTPase activating protein 1)
- Tom1l1 (target of myb1 like 1 membrane trafficking protein)
- Kdm5b (lysine demethylase 5B)
- Fmo9 (flavin containing monooxygenase 9)
- Septin8 (septin 8)
- Gabarapl1 (GABA type A receptor associated protein like 1)

Predicted targets, score 90 to 100 (5):
Pcyt1a, Plekhh1, S1pr1, Shld2, Unc5c
